# PDK1

Organism: Homo sapiens
Source: miEAA, NPInter mature

microRNAs (13):
hsa-miR-504-5p, hsa-miR-612, hsa-miR-1257, hsa-miR-339-3p, hsa-miR-9-3p, hsa-miR-1248, hsa-miR-155-3p, hsa-miR-106a-3p, hsa-miR-22-3p, hsa-miR-1285-3p, hsa-miR-576-3p, hsa-miR-1233-3p, hsa-miR-760
